# positive regulation of retrograde protein transport, ER to cytosol

Organism: Caenorhabditis elegans
Source: Gene Ontology annotations
Aspect: biological process
Evidence codes: IEA electronic annotation

Any process that activates or increases the frequency, rate or extent of retrograde protein transport, ER to cytosol.

Genes annotated directly (1):
- F10C2.5 (alpha-1,2-Mannosidase): involved in, IEA

Identifier: GO:1904154
Synonyms: positive regulation of protein dislocation from ER; positive regulation of protein retrotranslocation from ER; positive regulation of retrograde protein transport, endoplasmic reticulum to cytosol; up regulation of protein dislocation from ER; up regulation of retrograde protein transport, endoplasmic reticulum to cytosol; up regulation of retrograde protein transport, ER to cytosol
Parent terms: is a positive regulation of protein transport; is a regulation of retrograde protein transport, ER to cytosol
Regulates: positively regulates retrograde protein transport, ER to cytosol
